GO term: positive regulation of ribosome biogenesis
Species: Sus scrofa
Database: Gene Ontology annotations
Description: Any process that increases the rate, frequency or extent of ribosome biogenesis. Ribosome biogenesis is the cellular process that results in the biosynthesis of constituent macromolecules, assembly, and arrangement of constituent parts of ribosome subunits.
Identifier: GO:0090070
Parent terms: is a positive regulation of cellular component biogenesis; is a regulation of ribosome biogenesis
Regulates: positively regulates ribosome biogenesis
Aspect: biological process
Evidence codes: IEA electronic annotation

Genes annotated directly (1):
- USP16 (ubiquitin specific peptidase 16): involved in, IEA
